Therapeutic Target Database, successful target

Drugs by highest clinical status
Approved: Diethylcarbamazine (inhibitor); Zileuton (inhibitor)
Phase 4: Silymarin (inhibitor); 3,4-Dihydroxycinnamic Acid (inhibitor)
Phase 3: Tenidap (modulator); FPL-62064 (modulator); ABT-761 (inhibitor); Flobufen (modulator); Avastin+/-Tarceva (inhibitor)
Phase 2/3: Darbufelone (modulator)
Phase 2: Rilopirox (inhibitor); WY-50295-tromethamine (inhibitor); TA-270 (inhibitor); PF-4191834 (inhibitor); MK-866 (modulator); Q301; BIM23A760 (inhibitor); UCB-35440 (modulator); Tepoxalin (inhibitor); PTC299 (inhibitor); CMI-392 (modulator); E-6700 (modulator); Tipelukast (modulator); BAICALEIN (inhibitor)
Phase 1: BF-389 (modulator); SKF-105809 (inhibitor)
Withdrawn from market: Ibuproxam (inhibitor)
Discontinued in Phase 2: E-6080 (inhibitor); CJ-13610 (inhibitor); FPL-64170 (inhibitor); DuP-654 (inhibitor); ETH615 (inhibitor); E-3040 (inhibitor); MK-886 (modulator); MK-591 (inhibitor); MLN-977 (inhibitor); SC-45662 (inhibitor); CV-6504 (inhibitor); Linetastine (inhibitor); R-68151 (inhibitor); OPC-21268 (inhibitor); TEBUFELONE (inhibitor)
Discontinued in Phase 1: CD-581 (inhibitor); Licofelone (inhibitor); AZD-4407 (inhibitor)
Terminated: LY-221068 (inhibitor); CGS-26529 (inhibitor); Sch-40120 (modulator); AA-861 (inhibitor); ZD-7717 (modulator); Epocarbazolin-A (inhibitor); SKF-104351 (modulator); R zileuton (inhibitor); BU-4601A (inhibitor); ZM-230487 (inhibitor); BW755C (inhibitor); NAFAZATROM (inhibitor); BW B70C (inhibitor); PD-146176 (modulator); A-79175 (inhibitor); CI-986 (modulator); REV-5901 (inhibitor); CGS 8515 (inhibitor); R-85355 (inhibitor); ER-34122 (modulator); A-80263 (inhibitor); BI-L-357 (inhibitor); A-78773 (inhibitor); KC-11425 (antagonist); KC-11404 (modulator); BW A4C (inhibitor); RWJ-63556 (modulator); WY-28342 (modulator); CMI-206 (modulator)
Investigative: 1,3,8-Trihydroxy-6-methyl-10H-anthracen-9-one (inhibitor); 1,8-Dihydroxy-2-propionyl-10H-anthracen-9-one (inhibitor); N-Phenylbenzo[d]oxazol-2-amine (inhibitor); FR-122788 (modulator); L-652,343 (inhibitor); SC-41661A (modulator); 4-Hydroxy-5-methoxy-10H-anthracen-9-one (inhibitor); TZI-41127 (inhibitor); 15-hydroxyeicosatetraenoic acid (inhibitor); 2-Biphenyl-4-yl-N-hydroxy-N-methyl-acetamide (inhibitor); 4-Butoxy-N-hydroxy-N-methyl-benzamide (inhibitor); 3-Biphenyl-4-yl-N-hydroxy-N-methyl-acrylamide (inhibitor); 1,2-Dihydroxy-10H-anthracen-9-one (inhibitor); BW A360C (inhibitor); 5-Methyl-2-p-tolyl-thiazol-4-ol (inhibitor); 1,8-Dichloro-10H-anthracen-9-one (inhibitor); 1-Benzyl-1,2-dihydro-indazol-3-one (inhibitor); Naphthalene-2-carboxylic acid hydroxyamide (inhibitor); Biphenyl-4-carboxylic acid hydroxyamide (inhibitor); Phenanthrene-3-carboxylic acid hydroxyamide (inhibitor); N-(4-Ethylphenyl)benzo[d]oxazol-2-amine (inhibitor); 2-Pyridin-2-ylmethyl-1,2-dihydro-indazol-3-one (inhibitor); 2-(4-Methoxy-phenyl)-5-phenyl-thiazol-4-ol (inhibitor); Biphenyl-3-carboxylic acid hydroxyamide (inhibitor); 3-Benzoyl-N-hydroxy-benzamide (inhibitor); N-Hydroxy-3-naphthalen-2-yl-N-p-tolyl-acrylamide (inhibitor); 1-Hydroxy-8-methoxy-10H-anthracen-9-one (inhibitor); N-Hydroxy-N-methyl-2,3,3-triphenyl-acrylamide (inhibitor); N-Hydroxy-N-methyl-3-naphthalen-2-yl-propionamide (inhibitor); N-Hydroxy-4-iodo-benzamide (inhibitor); PYROGALLOL (inhibitor); 10-Benzoyl-1,8-dihydroxy-10H-anthracen-9-one (inhibitor); SK&F 107649 (inhibitor); N-Hydroxy-3-phenyl-acrylamide (inhibitor); 1,8,9-Trimethoxy-9,10-dihydro-anthracene (inhibitor); N-Hydroxy-N-methyl-2-naphthalen-2-yl-propionamide (inhibitor); N-(4-Ethylphenyl)-5-methylbenzo[d]oxazol-2-amine (inhibitor); 4,5-Dimethoxy-10H-anthracen-9-one (inhibitor); 10-Acetyl-1,8-dihydroxy-10H-anthracen-9-one (inhibitor); 5-Chloro-N-phenylbenzo[d]oxazol-2-amine (inhibitor); 2-(4-Phenyl-butyl)-1,2-dihydro-indazol-3-one (inhibitor); 4-(1H-indol-3-yl)-1-morpholinobutan-1-one (inhibitor); 3-(4-Butoxy-phenyl)-N-hydroxy-N-methyl-acrylamide (inhibitor); N-Hydroxy-3-naphthalen-2-yl-acrylamide (inhibitor); 3-Biphenyl-3-yl-N-hydroxy-N-methyl-acrylamide (inhibitor); N-Hydroxy-N-methyl-benzamide (inhibitor); 1-Methyl-1,2-dihydro-indazol-3-one (inhibitor); 1-furan-2-yl-3-pyridin-2-yl-propenone (FPP-3) (inhibitor); Acetic acid 2-phenyl-5-propyl-thiazol-4-yl ester (inhibitor); N-(3-Bromophenyl)-5-methoxybenzo[d]oxazol-2-amine (inhibitor); ANTHRONE (inhibitor); N-Hydroxy-N-methyl-3-phenanthren-2-yl-acrylamide (inhibitor); Anthracene-2-carboxylic acid hydroxyamide (inhibitor); Phenanthrene-2-carboxylic acid hydroxyamide (inhibitor); N-Hydroxy-N-methyl-3-phenanthren-3-yl-acrylamide (inhibitor); N-(2-Ethylphenyl)-5-methylbenzo[d]oxazol-2-amine (inhibitor); N-Hydroxy-N-methyl-3-naphthalen-2-yl-acrylamide (inhibitor); 2-Naphthalen-1-ylmethyl-1,2-dihydro-indazol-3-one (inhibitor); ICI-211965 (modulator); Acetic acid 5-butyl-2-phenyl-thiazol-4-yl ester (inhibitor)
Investigative: 5-Methyl-N-phenylbenzo[d]oxazol-2-amine (inhibitor); 1,2-Dihydro-indazol-3-one (inhibitor); N-Hydroxy-3-naphthalen-2-yl-propionamide (inhibitor); 2-Pyridin-3-ylmethyl-1,2-dihydro-indazol-3-one (inhibitor); N-Hydroxy-2-methyl-3-naphthalen-2-yl-acrylamide (inhibitor); 2-(4-Butoxy-phenyl)-N-hydroxy-N-methyl-acetamide (inhibitor); Chebulagic acid (inhibitor); 4-Bromo-N-hydroxy-benzamide (inhibitor); CYLINDOL A (inhibitor); N-Hydroxy-4-naphthalen-2-yl-benzamide (inhibitor); N-Hydroxy-2-naphthalen-2-yl-acetamide (inhibitor); N-Hydroxy-4-isobutyl-benzamide (inhibitor); BW-A137C (modulator); 2-(4-Butoxy-phenoxy)-N-hydroxy-propionamide (inhibitor); N-Hydroxy-N-methyl-3-phenanthren-9-yl-acrylamide (inhibitor); BUDDLEDIN A (inhibitor); 1-Hydroxy-10H-anthracen-9-one (inhibitor); 2'-Nitro-biphenyl-4-carboxylic acid hydroxyamide (inhibitor); BW B218C (inhibitor); 2-(1H-Indol-3-ylmethyl)-1,2-dihydro-indazol-3-one (inhibitor); BW-858C (modulator); 4-Pentadeca-1,3,6-trienylsulfanyl-butyric acid (inhibitor); 4,5-Dihydroxy-10H-anthracen-9-one (inhibitor); 3,4-Dihydroxy-10H-anthracen-9-one (inhibitor); 2-(4-Butoxy-phenoxy)-N-hydroxy-N-methyl-acetamide (inhibitor); N-Hydroxy-3-naphthalen-2-yl-N-phenyl-acrylamide (inhibitor); Hexanoic acid 2,5-diphenyl-thiazol-4-yl ester (inhibitor); CGS-23885 (modulator); 5-Chloro-N-(4-ethylphenyl)benzo[d]oxazol-2-amine (inhibitor); N-Hydroxy-N-methyl-3-naphthalen-1-yl-acrylamide (inhibitor); 2-(4-hydroxylphenyl)-3-(3,5-dihydroxylphenyl) propenoic acid (NNU-hdpa) (inhibitor); 2-(4-Butoxy-phenoxy)-N-hydroxy-acetamide (inhibitor); 2-Thiophen-2-ylmethyl-1,2-dihydro-indazol-3-one (inhibitor); 5-Methoxy-N-phenylbenzo[d]oxazol-2-amine (inhibitor); 2-Thiazol-5-ylmethyl-1,2-dihydro-indazol-3-one (inhibitor); 1,5-Dihydroxy-10H-anthracen-9-one (inhibitor); SB-202235 (modulator); 2-Pyridin-4-ylmethyl-1,2-dihydro-indazol-3-one (inhibitor); N-hydroxy-4-(naphthalen-1-yl)benzamide (inhibitor); Acanthus ilicifolius Linn (inhibitor); 5,8-Dihydroxy-1,4-naphthoquinone (inhibitor); N-hydroxy-N-[1-(4-isobutylphenyl)ethyl]urea (inhibitor); 7-tert-butyl-2, 3-dihydro-3, 3-dimethyl substituted dihydrofuran 30 (DHDMBF30) (inhibitor); 2-Phenethyl-1,2-dihydro-indazol-3-one (inhibitor); 5S-HETE (inhibitor); Hyperforin (inhibitor); 2-Benzyl-1,2-dihydro-indazol-3-one (inhibitor); 2-(3-Phenyl-propyl)-1,2-dihydro-indazol-3-one (inhibitor); ACACETIN (inhibitor); PHENIDONE (inhibitor); 2-Phenyl-1,2-dihydro-indazol-3-one (inhibitor); 2-Furan-2-ylmethyl-1,2-dihydro-indazol-3-one (inhibitor); 2-Methyl-1,2-dihydro-indazol-3-one (inhibitor); 2-Naphthalen-2-ylmethyl-1,2-dihydro-indazol-3-one (inhibitor); Heme (inhibitor)

Function: Catalyzes the first step in leukotriene biosynthesis, and thereby plays a role in inflammatory processes.
EC number: EC 1.13.11.34
Class: Oxygenase
Synonyms: LOG5; 5-lipoxygenase; 5-LO
Gene: ALOX5
Target: Arachidonate 5-lipoxygenase (5-LOX)
